# TG(22:0/18:2(9Z,12Z)/18:3(9Z,12Z,15Z))

Organism: Homo sapiens
Source: Harmonizome dataset HMDB Metabolites of Enzymes
Set type: metabolite
Association: protein-metabolite associations by manual literature curation
Measurement: association by literature curation

Genes (34):
- APOA1 (apolipoprotein A1)
- APOA4 (apolipoprotein A4)
- APOA5 (apolipoprotein A5)
- APOB (apolipoprotein B)
- APOC3 (apolipoprotein C3)
- APOE (apolipoprotein E)
- CD36 (CD36 molecule (CD36 blood group))
- CEL (carboxyl ester lipase)
- CES1 (carboxylesterase 1)
- CETP (cholesteryl ester transfer protein)
- CPT1A (carnitine palmitoyltransferase 1A)
- CPT1B (carnitine palmitoyltransferase 1B)
- CPT2 (carnitine palmitoyltransferase 2)
- DGAT1 (diacylglycerol O-acyltransferase 1)
- DGAT2 (diacylglycerol O-acyltransferase 2)
- LIPA (lipase A, lysosomal acid type)
- LIPC (lipase C, hepatic type)
- LIPE (lipase E, hormone sensitive type)
- LIPF (lipase F, gastric type)
- LIPG (lipase G, endothelial type)
- LPL (lipoprotein lipase)
- MGLL (monoglyceride lipase)
- MOGAT1 (monoacylglycerol O-acyltransferase 1)
- MOGAT2 (monoacylglycerol O-acyltransferase 2)
- MOGAT3 (monoacylglycerol O-acyltransferase 3)
- MTTP (microsomal triglyceride transfer protein)
- P4HB (prolyl 4-hydroxylase subunit beta)
- PLB1 (phospholipase B1)
- PNLIP (pancreatic lipase)
- PNLIPRP1 (pancreatic lipase related protein 1)
- PNLIPRP2 (pancreatic lipase related protein 2 (gene/pseudogene))
- PNPLA3 (patatin like domain 3, 1-acylglycerol-3-phosphate O-acyltransferase)
- PNPLA4 (patatin like domain 4, phospholipase and triacylglycerol lipase)
- SLC27A1 (solute carrier family 27 member 1)

Link: http://www.hmdb.ca/metabolites/HMDB46649
